Organism: Homo sapiens
Source: miEAA, NPInter mature

microRNAs (12):
hsa-miR-1972, hsa-miR-1976, hsa-miR-223-3p, hsa-miR-3169, hsa-miR-370-3p, hsa-miR-4313, hsa-miR-432-3p, hsa-miR-488-3p, hsa-miR-518c-3p, hsa-miR-558, hsa-miR-93-3p, hsa-miR-941

microRNA set: SNRNP25
